negative regulation of axon regeneration (GO:0048681)
Homo sapiens, miEAA, GO Annotations indirect mature

microRNAs (181):
hsa-let-7a-5p, hsa-let-7b-5p, hsa-let-7c-5p, hsa-let-7d-5p, hsa-let-7e-5p, hsa-let-7f-5p, hsa-let-7g-5p, hsa-let-7i-5p, hsa-miR-1-3p, hsa-miR-101-3p, hsa-miR-106a-5p, hsa-miR-106b-5p, hsa-miR-10a-5p, hsa-miR-10b-5p, hsa-miR-124-3p, hsa-miR-1253, hsa-miR-1255a, hsa-miR-1255b-5p, hsa-miR-1257, hsa-miR-1262, hsa-miR-1277-5p, hsa-miR-1288-5p, hsa-miR-130b-3p, hsa-miR-132-3p, hsa-miR-133a-3p,
hsa-miR-142-3p, hsa-miR-143-5p, hsa-miR-155-5p, hsa-miR-17-5p, hsa-miR-1827, hsa-miR-186-5p, hsa-miR-1908-5p, hsa-miR-190a-3p, hsa-miR-1911-3p, hsa-miR-192-5p, hsa-miR-202-3p, hsa-miR-204-5p, hsa-miR-206, hsa-miR-20a-5p, hsa-miR-20b-5p, hsa-miR-21-5p, hsa-miR-211-5p, hsa-miR-215-5p, hsa-miR-219a-2-3p, hsa-miR-219b-3p, hsa-miR-22-5p, hsa-miR-221-3p, hsa-miR-222-3p, hsa-miR-223-5p, hsa-miR-2682-5p,
hsa-miR-299-5p, hsa-miR-29b-2-5p, hsa-miR-30c-5p, hsa-miR-3124-3p, hsa-miR-3129-3p, hsa-miR-3173-3p, hsa-miR-3179, hsa-miR-3180-5p, hsa-miR-3186-5p, hsa-miR-3202, hsa-miR-320a-3p, hsa-miR-335-5p, hsa-miR-34b-5p, hsa-miR-3609, hsa-miR-361-5p, hsa-miR-3612, hsa-miR-3668, hsa-miR-3684, hsa-miR-377-3p, hsa-miR-381-3p, hsa-miR-3919, hsa-miR-3929, hsa-miR-3937, hsa-miR-4271, hsa-miR-4275,
hsa-miR-4277, hsa-miR-4330, hsa-miR-4436b-5p, hsa-miR-4446-5p, hsa-miR-4450, hsa-miR-4458, hsa-miR-4478, hsa-miR-4484, hsa-miR-449c-5p, hsa-miR-4500, hsa-miR-4504, hsa-miR-4645-5p, hsa-miR-4651, hsa-miR-4667-5p, hsa-miR-4673, hsa-miR-4695-5p, hsa-miR-4700-5p, hsa-miR-4701-3p, hsa-miR-4709-3p, hsa-miR-4716-3p, hsa-miR-4725-3p, hsa-miR-4732-5p, hsa-miR-4733-3p, hsa-miR-4735-5p, hsa-miR-4747-5p,
hsa-miR-4755-5p, hsa-miR-4767, hsa-miR-4796-3p, hsa-miR-487a-3p, hsa-miR-490-5p, hsa-miR-498-5p, hsa-miR-5002-5p, hsa-miR-5006-3p, hsa-miR-5010-3p, hsa-miR-5011-3p, hsa-miR-5011-5p, hsa-miR-505-3p, hsa-miR-5100, hsa-miR-5191, hsa-miR-5195-5p, hsa-miR-5196-5p, hsa-miR-5197-3p, hsa-miR-519a-3p, hsa-miR-519b-3p, hsa-miR-519c-3p, hsa-miR-519d-3p, hsa-miR-526b-3p, hsa-miR-539-3p, hsa-miR-548ah-5p, hsa-miR-548an,
hsa-miR-548ao-5p, hsa-miR-548ax, hsa-miR-548az-5p, hsa-miR-548t-5p, hsa-miR-5571-5p, hsa-miR-5583-5p, hsa-miR-5584-3p, hsa-miR-5586-3p, hsa-miR-574-5p, hsa-miR-592, hsa-miR-597-5p, hsa-miR-605-5p, hsa-miR-6077, hsa-miR-608, hsa-miR-613, hsa-miR-623, hsa-miR-625-5p, hsa-miR-650, hsa-miR-651-3p, hsa-miR-659-3p, hsa-miR-663a, hsa-miR-6736-5p, hsa-miR-6744-5p, hsa-miR-6751-5p, hsa-miR-6752-5p,
hsa-miR-676-5p, hsa-miR-6768-3p, hsa-miR-6776-5p, hsa-miR-6780b-5p, hsa-miR-6787-5p, hsa-miR-6794-5p, hsa-miR-6803-5p, hsa-miR-6820-5p, hsa-miR-6831-5p, hsa-miR-6832-3p, hsa-miR-6832-5p, hsa-miR-6835-5p, hsa-miR-6842-5p, hsa-miR-6852-5p, hsa-miR-6857-5p, hsa-miR-6870-5p, hsa-miR-6873-5p, hsa-miR-6891-5p, hsa-miR-7110-5p, hsa-miR-7161-3p, hsa-miR-765, hsa-miR-7844-5p, hsa-miR-7851-3p, hsa-miR-7852-3p, hsa-miR-8066,
hsa-miR-8089, hsa-miR-9-5p, hsa-miR-92a-3p, hsa-miR-93-5p, hsa-miR-9500, hsa-miR-98-5p
